Gene list: GTEx AdrenalGland 20-29 vs 70-79
Species: Homo sapiens
Database: Enrichr library GTEx Aging Signatures 2021
Set type: genes differentially expressed between older and younger samples
Resource: https://gtexportal.org/

Up-regulated or higher (250):
AANAT ABRA ACTL7B ADAMDEC1 ADAMTS20 ADH4 ADH7 AIRE ANKRD36BP2 APOA2 AREG ARRDC5 ASS1P11 ATP6V0A4 BHLHE22 BZW1-AS1 C10orf105 C10orf55 C1orf87 C20orf203 C2CD4B CACNA1B CALY CARTPT CASC18
CCL11 CCL13 CCL19 CCL2 CCL20 CCL22 CCL3 CCL4 CCL4L2 CCL8 CCNYL7 CCR4 CCT7P2 CD2 CD28 CD3D CD3G CDCP2 CDH4 CDHR1 CDKN1A CELF3 CGA CHGA CLEC4E
COL22A1 CPSF1P1 CRABP1 CRISP3 CRPPA-AS1 CSE1L-DT CSF3 CTAG2 CTLA4 CXCL1 CXCL2 CXCL3 CXCL5 CXCL6 CXCL8 CYCSP3 CYP3A4 CYP4A11 DEFB124 DGKK DLGAP1-AS5 DTHD1 EGR4 ELAVL4 EN1
FAM106A FAM169BP FAM177B FAM30A FBP2 FDCSP G6PC2 GAL3ST2 GH1 GJA3 GOLGA8IP GOLGA8O GPR171 GPR26 GPR50 GRID2 GRM7 GZMK HBA1 HBD HEMGN HLA-DQA2 HMGB1P39 HNRNPCL1 HPN
HSPD1P5 HTN3 IL1B IL24 IL6 INSL3 ITK KCNJ1 KLRG2 KRT13 KRT27 KRT4 KRTAP5-1 LCNL1 LIF LIF-AS1 LIF-AS2 LINC00402 LINC00485 LINC00582 LINC00592 LINC00595 LINC00943 LINC02159 LINC02182
LINC02274 LINC02388 LOC100128164 LOC100129844 LOC100419356 LOC100420057 LOC100506178 LOC101927708 LOC101928416 LOC102723313 LOC102724560 LOC105369760 LOC400499 LOC401463 LOC440895 LOC442292 LRRTM3 LY6H MAP3K2-DT MIR3681HG MS4A1 MUC4 MUC5B MUC7 NAPSB
NBPF4 NBPF6 NCMAP NGB NLRP6 NME8 NPY NR4A1AS NR4A2 NUGGC ODAM OLR1 OSM PCDHA2 PCP4 PENK PHOX2A PIP PNMA5 PPEF1 PPP1R17 PPP1R36 PPP2R2B PRKG2 PRL
PRM1 PRODH PSAT1P3 PSME2P3 PTCHD4 PURPL QRSL1P3 RAB44 RBAKDN REXO6P RGPD1 RN7SL263P RN7SL600P RND1 RPL21P135 RPL21P54 RPL34P31 RPL3P1 RPL7AP8 RPS14P1 SCG2 SCG3 SCML4 SELE SEZ6L
SH2D4B SHISAL2A SLAMF1 SLAMF6 SLC18A1 SLC4A1 SLC52A3 SLC5A11 SLC6A12 SLCO4A1-AS1 SMPDL3B SMR3B SNRPCP11 SNX31 SORCS1 SPATA21 SPINK6 STC1 STMN2 SUSD4 TAC1 TBX21 TERLR1 TFAP2C TGFBR3L
TH THAP12P3 TIGIT TMEM196 TMPRSS11E TNFSF15 TNIP3 TNRC6B-DT TRAT1 TRIM26BP UBASH3A UMODL1-AS1 UNC5A UQCRB-AS1 USH1C USP32P2 VCX3B XCL2 XIST XKR5 ZG16B ZNF331 ZNF649-AS1 ZNF80 ZNF804A

Down-regulated or lower (250):
AADACL2 AADACP1 ACTR1AP1 ACVR1C ADAM21 ADAMTS19 ADGRF4 ADGRF5P1 ADIPOQ ADRA1A AGMO APCDD1L AQP7 ASPNAT ATP2B3 B4GALNT2 BMS1P7 C19orf67 C20orf141 CA3 CA9 CACNG3 CALML5 CASP14 CASR
CAV3 CBLC CBS CCDC144A CD5L CDH20 CDH6 CFAP52 CFAP90 CHST13 CIDEA CIDEC CKMT1B CNTNAP2 CPA3 CREB3L3 CRIPTO CRIPTO3 CXADRP3 CYP11B2 CYP26A1 CYP2C18 CYP4F32P DCD DDIT4L
DDX3Y DELEC1 DGAT2 DLX3 DMRT2 DSG1 DUSP13B EBF2 EIF1AY ELSPBP1 ENTPD3 ERICH5 ESPNL F11 FABP4 FAM86B2 FGF21 FGG FLG2 FOXD4L3 FOXP4-AS1 GAPDHP16 GCSAML GJA5 GOLGA6L7
GPD1 GPR142 GRM3 GSC GYG2 H2BC7 HCAR1 HEPACAM HNRNPA3P14 HOXC11 HPGD HTR2A ID4 IGF2BP1 KCNIP2 KCNMB2 KCNS1 KDF1 KDM5D KIAA0319 KLB KLHL30 KRT1 KRT18P28 KRT2
KRT77 KRT8P8 LDHC LENEP LEP LGALS12 LGALS7B LINC00163 LINC00298 LINC00570 LINC00619 LINC01028 LINC01122 LINC01446 LINC01697 LINC01960 LINC02043 LINC02076 LINC02138 LINC02368 LINC02882 LNC-LBCS LOC100130714 LOC100419046 LOC100420680
LOC100507403 LOC100507477 LOC100509620 LOC101927950 LOC102724594 LOC102724843 LOC646674 LRRC2 LUZP2 LY86-AS1 MAGEL2 METTL21EP MOGAT1 MS4A15 MTUS2 MXRA5Y MYBPHL MYH1 MYL1 NANOGP8 NAP1L6P NAT8 NETO1 NIPAL4 NLGN4Y
NLRP14 NLRP2 NPIPB2 NRAP NWD2 OLFM4 OOEP OR51E1 PAX8-AS1 PCOLCE2 PIK3CD-AS1 PKD1P2 PKD1P5 PLAAT2 PLG PLIN1 PLIN4 PNMA6A PNPLA3 PPP1R1A PRAME-AS PRKY PRRT4 PSMA8 PWP2
REG3A RGS8 RIPPLY2 RN7SL176P RN7SL535P RNF17 RNF39 RNU6-1189P RPL12P25 RPL21P61 RPL5P18 RPL7P49 RPS4Y1 RPTN RS1 RTP3 SACK1A SACK1A-AS1 SACK1C SERPINC1 SERTM1 SIK1 SIX2 SLC13A5 SLC19A3
SLC22A31 SLC27A2 SLC29A4 SLC7A10 SLIRP-OT1 SMTNL2 SMYD1 SNORD124 SOWAHB SPAG17 SPDYE21 SPINK2 SRY SSMEM1 SULT1E1 TAS2R8 TBATA TBC1D3K TBX4 TBX5 TEX15 TGM4 THRSP TM6SF2 TMEM132E
TNKS2-DT TNN TNNI3 TRARG1 TROAP-AS1 TTTY10 TTTY14 TWF2-DT TXLNGY UCP1 UGT1A1 UGT1A7 UGT2B4 UGT3A2 USP32P1 USP9Y VDAC1P13 VSX1 WNT16 WNT2 WWC1 ZFY ZNF603P ZNF695 ZNF98
